Set: GOBP_CELL_JUNCTION_ORGANIZATION
Species: Mus musculus
Database: MSigDB 2026.2.Mm, GO biological process
Description: cell junction organization
Exact source: GO:0034330

Members (989):
Snai1, Lrrc4c, Kprp, Marveld2, Vezt, Myo1c, Dapk3, Cbln1, Nrcam, Mark1, Neurl1a, Rhob, Crtac1, Tbx5, Farp1, Itpka, Pkhd1, Lhfpl4, Itgav, Irx3, Dgkb, Dlg4, Thbs2, Dmpk, Pof1b,
Sdk2, Sh3gl2, Erbb2, Drd1, Dpysl2, Mtss1, Bsn, Plec, Nlgn3, Flrt3, Dbn1, Cdh5, Gja1, Dlg3, Lrrtm4, Chrnb1, Prickle1, Ptpn23, Sipa1l1, Cgnl1, Ugt8a, Prickle2, Tgfbr1, Prmt3, Rcc2,
Il1rap, Drd2, Rab13, Lrtm1, Cgn, Adgrl1, Marveld3, Ext1, Pcdh7, Kif5b, Chrnb2, Cdh6, Cacna1s, Pdgfb, Gpm6a, Dusp22, Dock4, Hspa8, Rab40c, Snai2, Gphn, Slc6a1, Cdh12, Dsg2, Lrfn5,
Cntn6, Capn2, Tmigd1, Sncb, Xlr4a, Slc18a3, Vcp, Caprin1, Frmpd4, Myh10, Map1b, Syn3, Slitrk3, Pdpk1, Lrrc4b, Cdh20, Cldn7, Cyfip1, Ncan, Cd2ap, Palld, Cav1, Tns1, Cdh2, Ywhaz,
Rer1, Snap91, Ppfibp1, Tnf, Pak3, C1qtnf3, Tgfb3, F2rl1, Dbnl, Nphp1, Itga2, Pkp1, Specc1l, Nectin1, Cdkl5, Lamb2, Actg1, Prrt1, Snca, Plxnd1, Sema3f, Ephb2, Lzts1, Psen1, Lamb1,
Ogt, Tgfb2, Slitrk4, Tspan11, Patj, Ppfibp2, Epb41l3, Lypd10, Ikbkb, Cask, Dctn1, Apod, Lrrtm2, Gna13, Il1rapl2, Vmp1, Nptx1, L1cam, Cntnap1, Actn1, Rhoa, Plxnc1, Tjp3, Syndig1, Lrp8,
Lrfn4, Septin7, Rhoc, Dipk1c, C1qa, Vps35, Ppp1r9b, Dnm3, Kirrel1, Col17a1, Itgb3, Fgf7, Dhx36, Ina, Sez6l2, Pum2, Gap43, Cdh7, Myo9a, Adgrb1, Prkch, Cd47, Oxt, Pcdhgc3, Gdnf,
Igsf21, Grid2, Strn, Rnf7, Lrp1, Mink1, Gabra2, Lsamp, Cldn11, Pkp4, Fgfr1, Rtn4r, Elfn1, Nefl, Gabrg3, Cldn5, Mapre2, Rapsn, Itgb1, Rac3, S100a10, Mapre3, Pkn2, Tnr, Slitrk1,
Itgb1bp1, Abl2, Arhgef15, Dclk1, Rab39b, C1qc, Tuba1a, Adgrl3, Lrfn3, Tanc1, Rimbp2, Ank3, Ctnna2, Tjp2, Ghrl, Cabp7, Gjb2, Senp1, Phldb2, Crb3, Efna1, Hip1r, Tesk2, Carmil3, Crk,
Nfatc4, Wnt3a, C1ql1, Gpm6b, Slc32a1, Mark2, Tgfb1, Trpv4, Casp3, Sdc2, Flna, Vapa, Ramp2, Cdc20, Nfasc, Gjd3, Rps6ka5, Wnt11, Rtn4, Mdga1, Hipk1, Inava, Nedd4l, Clasp2, Dlgap4,
Cntn5, Ezr, Pfn1, Iqsec3, Tnc, Traf6, Drp2, Pak4, Vldlr, Adnp, Ptn, Prkca, Nrp1, Ror2, Cd44, Neurod2, Ephb3, Cdh15, Plxna4, Psd, Ube3b, Ptk2b, Flot1, Cdh17, Tanc2,
C1ql2, Cadm4, Pard6a, Dgkz, Mecp2, Podxl, Dscam, Arhgef9, Samd4, Rap1b, Arhgap12, Il10, Pak1, Git1, Wnt7b, Ect2, Ntn1, Lats1, Osbpl3, Macf1, Wasf3, Col4a5, Ppfia4, Grm6, Tsc1,
Gpbar1, Plxnb1, Dock7, Smad7, Pls3, Fscn1, Gdf2, Zdhhc17, Plxna2, Marcks, Mrtfa, Srf, Pak2, Dlc1, Strn4, Cttn, Mapk8, Sptbn2, Palm, App, Abi3bp, Ahi1, Vstm5, Epb41l5, Chd4,
Abi3, Plxnb3, Dlgap3, Esam, Tiam1, Numb, Lrit1, Iqsec2, Nectin3, Zfp804a, Ins2, Utrn, Atp2b2, Cntnap4, Nsf, Grn, Rims3, Tlr2, Nlgn1, Heg1, Iqsec1, Efhc2, Tek, Grhl1, Lrrn1,
Xlr4b, Mpz, Rap1a, Gabrg1, Ntrk3, Capza1, Dag1, Chrna1, Epha4, Pfn2, Sh3bp1, Homer1, Elmo1, Mapk14, Tubb5, Iglon5, Pin1, Fzd9, Nptxr, Agt, Ceacam1, Enpp2, Sdcbp, Pick1, Abhd17a,
Mapt, Ptprj, Fgf13, Ntrk2, Kirrel3, Cc2d1a, Ldb1, Afdn, Cldn19, Gja10, Efnb2, Camk1, Rap2a, Lama3, Ocel1, Apoe, Csmd2, Numbl, Dlg1, Poldip2, Stk38, Crmp1, Bcl2, Sorbs2, Spg11,
Gabra1, Gria2, Hmcn2, Ache, Usp9x, Map2k4, Sigmar1, Grhl2, Dact1, Peak1, Insyn1, Ccm2, Nedd9, Erc2, Nrp2, Tenm1, Get1, Arhgap22, Caps2, Slc7a11, Nptn, Srgap3, Cldn6, Csf1r, Sdc4,
Il1b, Nedd8, Chmp2b, Pgrmc1, Cd177, Large1, Cldn1, Jup, Sema3a, Prkci, Snapin, Arhgap32, Stau2, Mpdz, Ptprf, Nos1ap, Pdzrn3, Frmpd2, Cacna1a, Robo1, Erbb4, Chrdl1, Grid1, Tsc2, Cdh18,
Ube3a, Plxna3, Coro2b, Shroom2, Shisa7, Igf1r, Slc12a5, Vegfa, Vhl, Hopx, Whrn, Dnm1l, Rph3a, Pmp22, Grin1, Prkaca, Gjb6, Cdhr18, Clasp1, Ophn1, Sorbs1, Mpp2, Arf4, Pdxp, Rnf7l,
Cap2, Zdhhc12, Ssh1, Col16a1, Sdf4, Lamc1, Ube2v2, P2rx2, Caskin1, Grip2, Nf2, Slc1a1, Ppfia3, Nrg1, Zmynd8, Rest, Bcas2, Ago2, Myo5b, Rhog, Mef2c, Dvl1, Wasf1, Srcin1, Stau1,
Nae1, Tjp1, Htr1a, Pkp2, Cldn3, Nr1h4, Il17a, Tenm2, Syngap1, Map2k1, Nrxn1, Cbln4, Clstn3, Fzd1, Mmp9, Tmem108, Slitrk5, Rhou, Hapln4, Cnksr2, Aplnr, Pafah1b1, Actb, Flrt2, Mtmr2,
Gabrb2, Hdac7, Pdcd6ip, Arhgap4, Stk38l, Wasf2, Shank1, Hnrnpm, Pcdhgc5, Plxna1, Tln1, F11r, Prmt8, Pdlim5, Srgap1, Frrs1l, Actn4, Cdh1, Tenm3, Slc8a2, Srpx2, Rock1, Actr3, Grin2a, Fgf22,
Igsf9b, Nphs1, Gabrg2, Myh9, Akap5, Glrb, Slitrk2, F2r, C1ql4, Fmn1, Dmtn, Itga3, Actr2, Kalrn, Nfia, Erc1, Lrfn2, Ntm, Kifc3, Rheb, Chat, Lmx1a, Il10ra, Nckipsd, Dab1,
Pdzd11, Rab29, Unc13b, Slitrk6, Sort1, Mdga2, Phactr1, Lama1, Smad3, Lrrc4, Daam1, Cpne6, Cntn2, Mesd, Adam10, Ajuba, Nrxn3, Ctnnd2, Sema4d, Pip5k1a, Lims2, Eif4g1, Actbl2, Xirp2, Camsap3,
Hrg, Add1, Septin11, Bcan, Adgrf1, Epha2, Musk, Slc30a1, Wnt5a, Shank2, Magi2, Lrtm2, Ints6, Cacna2d3, Src, Ppm1f, Mycbp2, Mpp7, Lrit3, Mmp14, Dab2ip, Abcc8, Lrrtm3, Abhd17c, Ston1,
Cbln2, Lsr, Myo6, Cast, Apbb1, Wdr1, Itgb4, Gabpa, Cdh19, Mylk3, Wdpcp, Ckap5, Ccdc141, Map4k4, Cdh9, Acvrl1, Camk2b, Ptpro, Cx3cr1, Ptpn13, Tenm4, Nrg2, Lamtor2, Lgi2, Snx27,
Pcdh17, Fbxo45, Lin7c, Clmp, Rac1, Cdh22, Lama5, Sdk1, Als2, Dsc1, Six4, Ildr1, Glra3, Ppp1r9a, Abl1, Kif1a, Dlg5, Zfp365, Dlg2, Plppr4, Grin3a, Gja5, Opa1, Zfp703, Sarm1,
Kcnj8, Cript, Zdhhc2, Kif2c, Ppfia2, Dip2a, Robo2, Grem1, Caprin2, Cln3, Cdh10, Flcn, Crkl, Cacna2d2, Limch1, Pten, Cdh4, Akt1, Wnt7a, Trim47, Il1rapl1, Efnb3, Rapgef1, Gabra3, Asap1,
Slc9a6, Mrtfb, Rdx, Slk, Cyfip2, Myoc, Sybu, Ppfia1, Plxnb2, Dsp, Shisa6, Gabrb3, Gria1, Iqgap1, Plekha7, Adgrg1, Lypd11, Colq, Ocln, Lgmn, Slit2, Ntng2, Cbln3, Fer, Cit,
Cldn23, Ptprk, C1qb, Cdk5, Syn2, Tbcd, Cpeb3, Cldn9, Fn1, Nlgn2, Anapc2, Cntnap2, Epha7, Rock2, Hdac6, Dok7, Cdh11, Ace, Sema3e, Eef1a2, Cfl1, Efna5, Adgrb3, Ntng1, Whamm,
Cap1, Nrg3, St8sia2, Agap1, Etv5, Mfn1, Arhgap44, Sez6l, Asic2, Coro1c, Svep1, Ptprd, Fcgr2b, Igsf9, Hnf4a, Pacsin1, Ptk2, Map1a, Gabra4, Prnp, Bmp6, Klk8, Rapgef2, Col4a1, Fam107a,
Pard3, Xlr3b, Rims1, Cacnb4, Lin7b, Rab17, Cadm3, Zc4h2, Actn2, Ace2, Dsg3, Ky, Sparc, Itga5, Lrrk2, Nrxn2, Srgap2, Abi2, Lmx1b, Pclo, Icam5, Dcx, Adgrl2, Limk1, Clstn1,
Itsn1, Bhlha15, Lzts3, Dst, Appl1, Epha3, Mfn2, Chrd, Npas4, Egln1, Vangl2, Lrrtm1, Ngef, Taok2, Chrna7, Clstn2, Gsk3b, Nrn1, Arl2, Ptpn1, Bdnf, Cadm1, Fgfr2, Cdh3, 2610042L04Rik,
Ube2m, Perp, Lrp4, Erbb3, Arf1, Grin2b, Rapgef4, Ankrd28, Six1, Nf1, Pcdh8, Dtnbp1, Fbf1, Gabra6, Rhod, Syn1, Cxadr, Thy1, Zdhhc15, Elmo2, Ptprs, Cdh24, Arhgef7, Picalm, Lrfn1,
Gsg1l, Setd5, Dock10, Cttnbp2, Amot, Rims4, Fyn, Psen2, Nedd4, Nphp4, Dnaja3, Fermt2, Pxn, Insr, Pik3r1, Itgam, Opcml, Elavl2, Kcnk13, Nlgn4l, Gpr158, Snta1, Cadm2, Tln2, Gjc1,
Gpc4, Arhgap39, Cul5, Gnpat, Ptpn11, Ctnna1, Micall2, Lnx1, Shank3, Wnt4, Nefh, C1ql3, Sptbn4, Ptprt, Arf6, Pecam1, Rbmx, Ctnnb1, Cux2, Lingo2, Igsf11, Sema4c, Abhd17b, Efnb1, Arc,
Ccdc39, Trem2, Enah, Sparcl1, Cdk5r1, Ajm1, Afg3l2, C5ar1, Kdr, Myo5a, Negr1, Sncg, Sema7a, Cd9, Camkv, Acte1, Dkk1, Pcdhgc4, Agrn, Cldn18, Cntnap3, Disc1, Dixdc1, Pkp3, Filip1,
Arhgap6, Cdh26, Exoc7, Unc13a, Gabre, Slc39a9, Wasl, Rims2, Ctbp2, Cdc42, Actn3, Cabp1, Rhpn1, Cdh8, Xkr8, Dock1, Slc8a3, Reln, Epha5, Raf1, Lin7a, Rab3a, S1pr2, Sema4a, Gabra5,
Sez6, Bcr, Thsd1, Eef2k, Jam3, Fkrp, Asic1, Sptb, Lims1, Elfn2, Vcl, Cdh13, Ins1, Lrrn3, Grm5, Egflam, Ephb1, Dusp3, Baiap2, Slc25a46, Rab8b, Prtn3, C3, Zdhhc8, Ptpra,
Htr4, Add2, Arhgap33, Fzd5, Dlgap1, Oxtr, Bhlhb9, Csk, Cacng2, Vdr, Ghsr, Rps6, Slit1, Nbea
